GTF2H3 (Homo sapiens): relations recorded in curated interaction databases

GTF2H3 interacts with AR (BioGRID) [PMID 10734072, 21157430]; BRD3 (BioGRID) [PMID 30554943]; CASP14 (IntAct/BioGRID) [PMID 24981860]; CCNH (IntAct/HPRD) [PMID 8692842, 15220921, 26340423, 33707221]; CDC7 (BioGRID) [PMID 35271311]; CDK7 (IntAct/BioGRID/HPRD) [PMID 8692842, 15220921, 17643375, 21157430, 23602568, 26340423 and 6 more]; CETN2 (BioGRID) [PMID 35271311]; CHCHD2P9 (IntAct) [PMID 24981860]; CLK1 (BioGRID) [PMID 36736316]; CLK2 (BioGRID) [PMID 36736316]; CLK3 (BioGRID) [PMID 36736316]; CLPP (BioGRID) [PMID 32628020]; ERCC2 (IntAct/DIP/BioGRID/HPRD) [PMID 8652557, 8692841, 8692842, 9118947, 15220921, 19172752 and 4 more]; ERCC3 (IntAct/DIP/BioGRID/HPRD) [PMID 8194529, 8652557, 8692841, 8692842, 9118947, 15220921 and 11 more]; ERCC5 (BioGRID) [PMID 33961781]; ESR1 (IntAct/BioGRID) [PMID 31527615]; FGL1 (BioGRID) [PMID 26186194]; GNAS (IntAct/BioGRID) [PMID 24981860]; GTF2A1 (IntAct/DIP) [PMID 27193682, 33707221]; GTF2A2 (IntAct/DIP) [PMID 27193682, 33707221]; GTF2B (IntAct/DIP) [PMID 27193682, 33707221]; GTF2E1 (IntAct/DIP/BioGRID) [PMID 25492609, 27193682, 33707221]; GTF2E2 (IntAct/DIP) [PMID 27193682, 33707221]; GTF2F1 (IntAct/DIP/BioGRID) [PMID 24981860, 27193682, 33707221]; GTF2F2 (IntAct/DIP) [PMID 27193682, 33707221].
GTF2H3 interacts with GTF2H1 (IntAct/DIP/BioGRID/HPRD) [PMID 8194529, 8692841, 8692842, 9118947, 12080057, 15220921 and 9 more]; GTF2H2 (IntAct/DIP/BioGRID/HPRD) [PMID 8652557, 8692841, 8692842, 12080057, 15220921, 15790571 and 11 more]; GTF2H2C (IntAct/BioGRID) [PMID 24981860, 25416956, 26186194, 26344197, 28514442, 33961781]; GTF2H2C_2 (IntAct/BioGRID) [PMID 24981860, 25416956, 26186194, 26344197, 28514442, 33961781]; GTF2H4 (IntAct/DIP/BioGRID/HPRD) [PMID 8692842, 9118947, 12080057, 15220921, 19172752, 22939629 and 7 more]; GTF2H5 (IntAct/DIP/BioGRID) [PMID 19172752, 24981860, 26340423, 26496610, 27193682, 28514442 and 2 more]; H2BC9 (IntAct/BioGRID) [PMID 30021884]; HEATR5A (BioGRID) [PMID 22939629]; HMGA1 (IntAct/BioGRID) [PMID 30021884]; HNF4A (BIND) [PMID 14988562]; ICOSLG (BioGRID) [PMID 33961781]; IFITM2 (HPRD) [PMID 15220921]; MANF (IntAct/BioGRID) [PMID 30021884]; MED10 (IntAct) [PMID 33707221]; MED11 (IntAct) [PMID 33707221]; MED14 (IntAct) [PMID 33707221]; MED15 (IntAct) [PMID 33707221]; MED16 (IntAct) [PMID 33707221]; MED17 (IntAct) [PMID 33707221]; MED18 (IntAct) [PMID 33707221]; MED19 (IntAct) [PMID 33707221]; MED20 (IntAct) [PMID 33707221]; MED21 (IntAct) [PMID 33707221]; MED22 (IntAct) [PMID 33707221]; MED23 (IntAct) [PMID 33707221].
GTF2H3 interacts with MED24 (IntAct) [PMID 33707221]; MED25 (IntAct) [PMID 33707221]; MED27 (IntAct) [PMID 33707221]; MED28 (IntAct) [PMID 33707221]; MED29 (IntAct) [PMID 33707221]; MED30 (IntAct) [PMID 33707221]; MED31 (IntAct) [PMID 33707221]; MED4 (IntAct) [PMID 33707221]; MED6 (IntAct) [PMID 33707221]; MED7 (IntAct) [PMID 33707221]; MED8 (IntAct) [PMID 33707221]; MED9 (IntAct) [PMID 33707221]; MNAT1 (IntAct/BioGRID/HPRD) [PMID 8692841, 8692842, 9118947, 15220921, 22939629, 26340423 and 1 more]; NR3C1 (BioGRID) [PMID 31182584]; PLEKHA4 (BioGRID) [PMID 31091453]; POLR2A (IntAct/DIP) [PMID 27193682, 33707221]; POLR2B (IntAct/DIP) [PMID 27193682, 33707221]; POLR2C (IntAct/DIP) [PMID 27193682, 33707221]; POLR2D (IntAct/DIP) [PMID 27193682, 33707221]; POLR2E (IntAct/DIP) [PMID 27193682, 33707221]; POLR2F (IntAct/DIP) [PMID 27193682, 33707221]; POLR2G (IntAct/DIP) [PMID 27193682, 33707221]; POLR2H (IntAct/DIP) [PMID 27193682, 33707221]; POLR2I (IntAct/DIP) [PMID 27193682, 33707221]; POLR2J (IntAct/DIP) [PMID 27193682, 33707221].
GTF2H3 interacts with POLR2K (IntAct/DIP) [PMID 27193682, 33707221]; POLR2L (IntAct/DIP) [PMID 27193682, 33707221]; PRDM11 (IntAct/BioGRID) [PMID 24981860]; PRMT2 (BioGRID) [PMID 24981860]; RARS1 (IntAct/BioGRID) [PMID 30021884]; RNF8 (BioGRID) [PMID 35831895]; RPA1 (BioGRID) [PMID 24332808]; RPA2 (BioGRID) [PMID 24332808]; RPA3 (BioGRID) [PMID 24332808]; SHLD2 (BioGRID) [PMID 30154076]; SIRT6 (BioGRID) [PMID 34244565]; SMC2 (IntAct/BioGRID) [PMID 30021884]; SMPX (BioGRID) [PMID 24981860]; STAU1 (BioGRID) [PMID 36232890]; TBP (IntAct/DIP) [PMID 27193682, 33707221]; TCEA1 (IntAct/DIP) [PMID 27193682]; THRAP3 (IntAct/BioGRID) [PMID 30021884]; TP53BP1 (IntAct/BioGRID) [PMID 29656893]; XBP1P1 (BioGRID) [PMID 12080057]; ZNF784 (BioGRID) [PMID 33961781].
GTF2H3 is affected by tetra-mu3-sulfido-tetrairon (IntAct) [PMID 14681455, 15220921, 22572993, 27193682, 33211877].
GTF2H3 is in a complex with BRCA1 (CORUM) [PMID 9159119]; CCNC (CORUM) [PMID 9710619]; CCNH (IntAct/CORUM) [PMID 8692842, 9118947, 9852112, 14681455, 15220921, 22572993 and 2 more]; CDK7 (IntAct/CORUM) [PMID 8692842, 9118947, 9852112, 14681455, 15220921, 22572993 and 2 more]; CDK8 (CORUM) [PMID 9710619]; CREBBP (CORUM) [PMID 9710619]; ERCC2 (IntAct/CORUM) [PMID 8692842, 9118947, 9159119, 9305922, 9852112, 14681455 and 4 more]; ERCC3 (IntAct/CORUM) [PMID 8692842, 9118947, 9159119, 9305922, 9710619, 9852112 and 5 more]; GTF2B (CORUM) [PMID 9159119, 9305922, 9710619]; GTF2E1 (CORUM) [PMID 9159119, 9305922]; GTF2E2 (CORUM) [PMID 9159119, 9305922]; GTF2F1 (CORUM) [PMID 9159119, 9305922, 9710619]; GTF2F2 (CORUM) [PMID 9159119, 9305922]; GTF2H1 (IntAct/CORUM) [PMID 8692842, 9118947, 9159119, 9305922, 9852112, 14681455 and 4 more]; GTF2H2 (IntAct/CORUM) [PMID 8692842, 9118947, 9159119, 9305922, 9852112, 14681455 and 4 more]; GTF2H4 (IntAct/CORUM) [PMID 8692842, 9118947, 9159119, 9305922, 9852112, 14681455 and 4 more]; GTF2H5 (IntAct/CORUM) [PMID 8692842, 14681455, 15220921, 22572993, 27193682, 33211877]; KAT2B (CORUM) [PMID 9710619]; MED21 (CORUM) [PMID 9159119, 9710619]; MNAT1 (IntAct/CORUM) [PMID 8692842, 9118947, 9852112, 14681455, 15220921, 22572993 and 2 more]; POLR2A (CORUM) [PMID 9159119, 9305922, 9710619]; POLR2B (CORUM) [PMID 9159119, 9305922]; POLR2C (CORUM) [PMID 9159119, 9305922]; POLR2D (CORUM) [PMID 9159119, 9305922]; POLR2E (CORUM) [PMID 9159119, 9305922].
GTF2H3 is in a complex with POLR2F (CORUM) [PMID 9159119, 9305922]; POLR2G (CORUM) [PMID 9159119, 9305922]; POLR2H (CORUM) [PMID 9159119, 9305922]; POLR2I (CORUM) [PMID 9159119, 9305922]; POLR2J (CORUM) [PMID 9159119, 9305922]; POLR2K (CORUM) [PMID 9159119, 9305922]; POLR2L (CORUM) [PMID 9159119, 9305922]; SMARCA2 (CORUM) [PMID 9710619]; SMARCA4 (CORUM) [PMID 9710619]; SMARCB1 (CORUM) [PMID 9710619]; TBP (CORUM) [PMID 9159119, 9305922].